Organism: Canis lupus familiaris
Source: Gene Ontology annotations
Aspect: cellular component
Evidence codes: IBA biological aspect of ancestor; IEA electronic annotation

Genes annotated directly (2):
- RGP1 (RGP1 homolog, RAB6A GEF complex partner 1): part of, IBA; IEA
- RIC1 (RIC1 homolog, RAB6A GEF complex partner 1): part of, IEA; IBA

GO term: Ric1-Rgp1 guanyl-nucleotide exchange factor complex
A protein complex that acts as a nucleotide exchange factor for the GTPase Ypt6p, and is required for fusion of endosome-derived vesicles with the Golgi.
Identifier: GO:0034066
Parent terms: is a guanyl-nucleotide exchange factor complex; part of Golgi apparatus
